Organism: Homo sapiens
Source: Probes & Drugs

Targets (5):
- GAA (alpha glucosidase): biochemical pActivity 4.55
- APOBEC3G (apolipoprotein B mRNA editing enzyme catalytic subunit 3G): biochemical pActivity 5.75
- HPGD (15-hydroxyprostaglandin dehydrogenase): biochemical pActivity 4.85
- RORC (RAR related orphan receptor C): biochemical pActivity 4.78
- PHKA2 (phosphorylase kinase regulatory subunit alpha 2): biochemical pActivity 5.1

Compound: PD228873
